Organism: Candida dubliniensis CD36
Source: Gene Ontology annotations
Aspect: biological process
Evidence codes: IEA electronic annotation

Genes annotated directly: acts upstream of or within, IEA (4):
CD36_53210, CD36_54810, CD36_80430, SPT14

GO term: GPI anchor biosynthetic process
The chemical reactions and pathways resulting in the formation of a glycosylphosphatidylinositol (GPI) anchor that attaches some membrane proteins to the lipid bilayer of the cell membrane. The phosphatidylinositol group is linked via the C-6 hydroxyl residue of inositol to a carbohydrate chain which is itself linked to the protein via an ethanolamine phosphate group, its amino group forming an amide linkage with the C-terminal carboxyl of the protein. Some GPI anchors have variants on this canonical linkage.
Identifier: GO:0006506
Synonyms: glycosylphosphatidylinositol biosynthesis; glycosylphosphatidylinositol biosynthetic process; GPI anchor anabolism; GPI anchor biosynthesis; GPI anchor formation; GPI anchor synthesis
Parent terms: is a GPI anchor metabolic process; is a glycolipid biosynthetic process; is a glycerophospholipid biosynthetic process; part of GPI anchored protein biosynthesis
